Organism: Drosophila melanogaster
Source: Gene Ontology annotations
Aspect: biological process
Evidence codes: ISS sequence or structural similarity

Genes annotated directly (1):
- kar (karmoisin): involved in, ISS

Further genes annotated to more specific terms (2):
tadr, w

GO term: aromatic amino acid transport
The directed movement of aromatic amino acids, amino acids with aromatic ring, into, out of or within a cell, or between cells, by means of some agent such as a transporter or pore.
Identifier: GO:0015801
Parent terms: is a carboxylic acid transport; is a nitrogen compound transport
Child terms with annotated genes: tryptophan transport (1); L-histidine transmembrane transport (1)
